Phenotype: thermotolerance: increased
Species: Saccharomyces cerevisiae S288C
Database: Saccharomyces Genome Database phenotype annotations
Description: The ability to survive a period of exposure to extremely high temperature (heat shock).

Genes whose perturbation gives this phenotype (2):
- HSF1 (stress-responsive transcription factor HSF1): activation, classical genetics, elevated temperature (50°C) | heat shock (5min) PMID:10623534
- TOP2 (DNA topoisomerase 2): null, classical genetics, heat shock, 52 °C, 4 min PMID:2167497
